Organism: Candidozyma auris
Source: Gene Ontology annotations
Aspect: biological process
Evidence codes: IEA electronic annotation

Genes annotated directly: acts upstream of or within, IEA (8):
CJI97_001979, CJI97_002135, CJI97_000757, CJI97_002134, CJI97_003088, CJI97_001946, CJI97_004939, CJI97_002398

Further genes annotated to more specific terms (1):
B9J08_000756

GO term: nucleobase transport
The directed movement of a nucleobase, any nitrogenous base that is a constituent of a nucleoside, nucleotide, or nucleic acid, into, out of or within a cell, or between cells, by means of some agent such as a transporter or pore.
Identifier: GO:0015851
Synonyms: nucleobase transmembrane transport
Parent terms: is a nitrogen compound transport
Child terms with annotated genes: pyrimidine nucleobase transport (1)
